Organism: Homo sapiens
Source: miEAA, NPInter mature

microRNAs (4):
hsa-miR-300 hsa-miR-335-3p hsa-miR-381-3p hsa-miR-877-3p

microRNA set: DHRS1
